Organism: Homo sapiens
Source: GenCC gene-disease validity submissions

Genes (1):
- ACTA2 (actin alpha 2, smooth muscle): strong (autosomal dominant, Genomics England PanelApp); strong (autosomal dominant, G2P) PMID:35567597

Disease: Moyamoya disease 5
Identifier: MONDO:0013542
